Organism: Homo sapiens
Source: Harmonizome dataset GO Biological Process Annotations 2023
Set type: biological process
Association: gene-biological process associations from curated gene annotations
Measurement: association by literature curation

Genes (1):
- KDM2B (lysine demethylase 2B)

Gene list: midbrain-hindbrain boundary morphogenesis
The process in which the anatomical structure of the midbrain-hindbrain boundary is generated and organized. The midbrain-hindbrain domain of the embryonic brain is comprised of the mesencephalic vesicle and the first rhombencephalic vesicle at early somitogenesis stages. An organizing center at the boundary patterns the midbrain and hindbrain primordia of the neural plate. (Gene Ontology, GO_0021555)
Link: http://amigo.geneontology.org/amigo/term/GO_0021555
